microRNA set: homeostasis of number of cells (GO:0048872)
Species: Mus musculus
Database: miEAA, GO Annotations indirect mature

microRNAs (56):
mmu-miR-1187 mmu-miR-1195 mmu-miR-1199-5p mmu-miR-124-3p mmu-miR-125b-5p mmu-miR-136-5p mmu-miR-150-5p mmu-miR-155-5p mmu-miR-17-5p mmu-miR-181a-5p mmu-miR-1894-5p mmu-miR-1931 mmu-miR-1960 mmu-miR-19a-3p mmu-miR-19b-3p mmu-miR-202-3p mmu-miR-203-3p mmu-miR-219a-5p mmu-miR-23a-3p mmu-miR-24-3p mmu-miR-26a-5p mmu-miR-27a-3p mmu-miR-29b-3p mmu-miR-3089-5p mmu-miR-3102-5p
mmu-miR-3106-5p mmu-miR-324-3p mmu-miR-344d-3p mmu-miR-344e-3p mmu-miR-3572-3p mmu-miR-369-3p mmu-miR-374b-5p mmu-miR-384-3p mmu-miR-410-3p mmu-miR-466a-5p mmu-miR-466d-5p mmu-miR-466e-5p mmu-miR-466f-3p mmu-miR-466h-5p mmu-miR-466i-5p mmu-miR-466j mmu-miR-466k mmu-miR-466l-5p mmu-miR-466m-5p mmu-miR-466n-5p mmu-miR-466p-5p mmu-miR-466q mmu-miR-467a-5p mmu-miR-467f mmu-miR-546
mmu-miR-669b-5p mmu-miR-669m-5p mmu-miR-679-3p mmu-miR-758-3p mmu-miR-875-3p mmu-miR-9-5p
